Organism: Homo sapiens
Source: Gene Ontology annotations
Aspect: biological process
Evidence codes: IBA biological aspect of ancestor; IC inferred by curator; IDA direct assay; IEA electronic annotation; IGI genetic interaction; IMP mutant phenotype; ISS sequence or structural similarity; NAS non-traceable author statement; TAS traceable author statement

Genes annotated directly (60):
- LILRB1 (leukocyte immunoglobulin like receptor B1): involved in, IDA PMID:11907092; IDA PMID:15585844
- PSMB8 (proteasome 20S subunit beta 8): involved in, NAS PMID:30104634
- ISG15 (ISG15 ubiquitin like modifier): involved in, IDA PMID:29100055
- TLR3 (toll like receptor 3): involved in, IDA PMID:16286015
- HMSD (histocompatibility minor serpin domain containing): involved in, IMP PMID:17409267
- BTN3A1 (butyrophilin subfamily 3 member A1): involved in, IMP PMID:21918970
- IL18 (interleukin 18): involved in, TAS PMID:10227975; IDA PMID:10653850; IDA PMID:14528293; IDA PMID:19088061; 3 more
- PSMB3 (proteasome 20S subunit beta 3): involved in, NAS PMID:30104634
- PSMB1 (proteasome 20S subunit beta 1): involved in, NAS PMID:30104634
- SLC11A1 (solute carrier family 11 member 1): acts upstream of or within, ISS | involved in, ISS
- PDE4D (phosphodiesterase 4D): involved in, IMP (occurs in T cell; happens during T cell receptor signaling pathway) PMID:17404263
- IL27 (interleukin 27): involved in, IDA PMID:12734330
- IL18R1 (interleukin 18 receptor 1): involved in, IDA PMID:10653850; NAS PMID:24115947; IBA; IEA
- PTPN22 (protein tyrosine phosphatase non-receptor type 22): involved in, IMP (occurs in monocyte; happens during cellular response to muramyl dipeptide) PMID:23991106
- TLR9 (toll like receptor 9): involved in, IDA PMID:16286015; IEA
- IL12RB2 (interleukin 12 receptor subunit beta 2): involved in, IDA PMID:11114383; IDA PMID:19088061
- HSPD1 (heat shock protein family D (Hsp60) member 1): acts upstream of or within, IDA PMID:17164250 | involved in, IDA PMID:17164250; ISS; IBA; IEA
- EBI3 (Epstein-Barr virus induced 3): involved in, TAS PMID:14743498
- IL21 (interleukin 21): involved in, NAS PMID:15765404
- IL1B (interleukin 1 beta): involved in, IDA PMID:10653850; IDA PMID:20027291
- PSMB4 (proteasome 20S subunit beta 4): involved in, NAS PMID:30104634
- PSMA1 (proteasome 20S subunit alpha 1): involved in, NAS PMID:30104634
- TNFSF4 (TNF superfamily member 4): involved in, IDA PMID:18501882
- PSMA4 (proteasome 20S subunit alpha 4): involved in, NAS PMID:30104634
- TXK (TXK tyrosine kinase): involved in, IDA PMID:10523612; IDA PMID:11859127
- PSMA6 (proteasome 20S subunit alpha 6): involved in, NAS PMID:30104634
- IL12B (interleukin 12B): involved in, IDA PMID:11114383; IDA PMID:12023369; TAS PMID:1673147; IDA PMID:1674604; 3 more
- TLR7 (toll like receptor 7): involved in, IDA PMID:16286015; IEA
- HLA-A (major histocompatibility complex, class I, A): involved in, IDA PMID:22031944
- IL12A (interleukin 12A): involved in, IDA PMID:11114383; IDA PMID:1674604; IDA PMID:19088061
- FZD5 (frizzled class receptor 5): involved in, IMP PMID:16601243
- PSMB9 (proteasome 20S subunit beta 9): involved in, NAS PMID:30104634
- IL18RAP (interleukin 18 receptor accessory protein): involved in, NAS PMID:24115947
- HMHB1 (histocompatibility minor HB-1): involved in, IDA PMID:8992968; IMP PMID:9892612
- CD244 (CD244 molecule): involved in, IDA PMID:11714776
- PSMA3 (proteasome 20S subunit alpha 3): involved in, NAS PMID:30104634
- PSMB10 (proteasome 20S subunit beta 10): involved in, NAS PMID:30104634
- IL23R (interleukin 23 receptor): involved in, IDA PMID:11114383; IDA PMID:12023369; TAS PMID:19088061; IC PMID:20027291
- IL23A (interleukin 23 subunit alpha): involved in, IDA PMID:11114383; IDA PMID:12023369; IDA PMID:17888176; IDA PMID:19088061; 2 more
- SLAMF6 (SLAM family member 6): involved in, IMP PMID:16920955
- PSMA2 (proteasome 20S subunit alpha 2): involved in, NAS PMID:30104634
- CD276 (CD276 molecule): involved in, IDA PMID:11224528
- APP (amyloid beta precursor protein): involved in, IGI with APP (happens during astrocyte activation; happens during microglial cell activation) PMID:17255335
- IL1R1 (interleukin 1 receptor type 1): involved in, IDA PMID:10653850
- ZFPM1 (zinc finger protein, FOG family member 1): involved in, IDA PMID:21646796
- HLA-DPA1 (major histocompatibility complex, class II, DP alpha 1): involved in, IMP PMID:20356827
- CLEC7A (C-type lectin domain containing 7A): involved in, IDA (occurs in dendritic cell) PMID:19358895
- PDE4B (phosphodiesterase 4B): involved in, IMP (occurs in T cell; happens during T cell receptor signaling pathway) PMID:17404263
- ZP3 (zona pellucida glycoprotein 3): involved in, ISS
- LGALS9 (galectin 9): involved in, IDA (occurs in peripheral blood mononuclear cell; occurs in mononuclear leukocyte; part of liver) PMID:20209097
- PSMB2 (proteasome 20S subunit beta 2): involved in, NAS PMID:30104634
- CD2 (CD2 molecule): involved in, IDA PMID:19109405
- IL12RB1 (interleukin 12 receptor subunit beta 1): involved in, IDA PMID:11114383; IDA PMID:12023369; IMP PMID:14635048; IDA PMID:19088061
- IFNL1 (interferon lambda 1): involved in, IDA PMID:19346497
- HLA-DPB1 (major histocompatibility complex, class II, DP beta 1): involved in, IMP PMID:20356827
- BTN3A2 (butyrophilin subfamily 3 member A2): involved in, IMP PMID:21918970
- SLC7A5 (solute carrier family 7 member 5): acts upstream of, IMP (occurs in T cell) PMID:24038088
- PSMA7 (proteasome 20S subunit alpha 7): involved in, NAS PMID:30104634
- PSMA5 (proteasome 20S subunit alpha 5): involved in, NAS PMID:30104634
- TLR8 (toll like receptor 8): involved in, IDA PMID:16286015; IEA

Genes annotated directly: involved in, ISS; IEA (11):
SCRIB, CEBPG, FADD, CYRIB, F2RL1, PYCARD, ISL1, CCR2, CD14, CRTAM, TLR4

Genes annotated directly: involved in, IEA (5):
- ARID5A (AT-rich interaction domain 5A)
- CD160 (CD160 molecule)
- HAVCR2 (hepatitis A virus cellular receptor 2)
- SLAMF1 (signaling lymphocytic activation molecule family member 1)
- WNT5A (Wnt family member 5A)

Complexes and other annotated entities (6):
- 20S immunoproteasome complex: involved in, NAS PMID:30104634
- Interleukin-12 complex: involved in, IDA PMID:19088061
- Interleukin-12-receptor ligand complex: involved in, IDA PMID:19088061
- Interleukin-18 receptor-ligand complex: involved in, NAS PMID:24115947
- Interleukin-23 complex: involved in, IDA PMID:19088061
- Interleukin-23 receptor-ligand complex: involved in, IDA PMID:12023369

GO term: positive regulation of type II interferon production
Any process that activates or increases the frequency, rate, or extent of interferon-gamma production. Interferon-gamma is also known as type II interferon.
Identifier: GO:0032729
Synonyms: positive regulation of interferon-gamma production; up regulation of interferon-gamma production; up-regulation of interferon-gamma production; upregulation of interferon-gamma production
Parent terms: is a positive regulation of cytokine production; is a regulation of type II interferon production
Regulates: positively regulates type II interferon production
